Organism: Homo sapiens
Source: Alliance of Genome Resources disease annotations
Evidence codes: IEA electronic annotation

Associated genes (1):
- KRT16 (keratin 16): implicated via orthology, IEA based on Krt16 (Mmu)

Further genes annotated to more specific terms (8):
AQP5, DSP, JUP, KANK2, KRT1, KRT6C, SERPINB7, TRPV3

Disease: nonepidermolytic palmoplantar keratoderma
A palmoplantar keratosis characterized by a well-demarcated, symmetric keratoderma located in palms and located in soles.
Identifier: DOID:0050428
Synonyms: NEPPK; NONEPIDERMOLYTIC PALMOPLANTAR HYPERKERATOSIS; PPKNE; Thost-Unna Syndrome; Unna-Thost Syndrome
Parent terms: is a palmoplantar keratosis
Child terms with annotated genes: KRT1-related nonepidermolytic palmoplantar keratoderma (1); palmoplantar keratoderma and woolly hair (2); Nagashima-type palmoplantar keratosis (1); Naxos disease (2); Bothnian type palmoplantar keratoderma (1); focal nonepidermolytic palmoplantar keratoderma (2); focal or diffuse nonepidermolytic palmoplantar keratoderma (1)
